Organism: Homo sapiens
Source: Harmonizome dataset GlyGen Glycosylated Proteins
Set type: glycan
Association: protein-ligand (chemical) associations curated from protein association studies
Measurement: association by literature curation

Genes (7):
- ACE2 (angiotensin converting enzyme 2)
- BGN (biglycan)
- FBN1 (fibrillin 1)
- IGHG4 (immunoglobulin heavy constant gamma 4 (G4m marker))
- IGHM (immunoglobulin heavy constant mu)
- OLFML3 (olfactomedin like 3)
- VTN (vitronectin)

Set: G19379ID
Link: https://glygen.org/glycan/G19379ID
